Therapeutic Target Database, literature-reported target

Drugs by highest clinical status
Investigative: PLATENSIMYCIN (inhibitor); Thiolactomycin (binder); Lauric Acid (inhibitor)

Function: Catalyzes the condensation reaction of fatty acid synthesis by the addition to an acyl acceptor of two carbons from malonyl-ACP. Has a preference for short chain acid substrates and may function to supply the octanoic substrates for lipoic acid biosynthesis.
EC number: EC 2.3.1.179
Class: Acyltransferase
Synonyms: KASB; KAS II; KAS 2; FabF; Condensing enzyme FabF; Beta-ketoacyl-acyl carrier protein synthase B; Beta-ketoacyl-ACP synthase II; Beta-ketoacyl-ACP synthase 2; 3-oxoacyl-[acyl-carrier-protein] synthase 2
Gene: Bact fabF
Target: Bacterial Oxoacyl-[acyl-carrier-protein] synthase II (Bact fabF)
